Set: midline facial cleft
Species: Mus musculus (genes given as human orthologs)
Database: Harmonizome dataset MPO Gene-Phenotype Associations
Description: A congenital malformation with a cleft (gap or opening) in the midline of the face. (Human Phenotype Ontology, HP_0100629)
Link: http://www.informatics.jax.org/searches/Phat.cgi?id=MP:0000108
Set type: phenotype
Association: gene-phenotype associations from phenotyping studies of knockout mice
Measurement: association by various assays depending on phenotype

Genes (13):
APAF1, TACC3, RDH10, ALX3, PDGFRA, CECR2, FBXO11, SHROOM3, ZEB1, TFAP2A, GTF2IRD1, GTF2I, SKI
